Gene set: VD neuron(WBbt:0005303)
Species: Caenorhabditis elegans
Database: WormEnrichr library Anatomic Associations WormBase 2018
Set type: genes associated with an anatomical structure

Genes (54):
- acr-12 (AcetylCholine Receptor)
- acr-15 (Acetylcholine receptor subunit alpha-type acr-15)
- alr-1 (Homeobox ARX homolog alr-1)
- atg-13 (Autophagy-related protein 13 homolog)
- cdh-4 (Cadherin-4)
- ced-10 (Ras-related protein ced-10)
- cle-1 (Collagen alpha-1(XVIII) chain;Endostatin domain-containing protein;Fibronectin type-III domain-containing protein)
- dkf-1 (Serine/threonine-protein kinase dkf-1)
- dsh-1 (DiSHevelled related)
- F47B8.3 (Glutaredoxin domain-containing protein)
- F55C12.4 (uncharacterized protein)
- flp-11 (SPLDEEDFAPESPLQ-amide)
- gar-3 (Muscarinic acetylcholine receptor gar-3)
- gpr-158 (G-protein coupled receptors family 3 profile domain-containing protein)
- hmr-1 (Cadherin-related hmr-1)
- inx-14 (Innexin-14)
- inx-3 (Innexin-3)
- lgc-46 (putative ligand-gated ion channel 46)
- lin-14 (Protein lin-14)
- lin-17 (Frizzled-4)
- lin-4 (ncRNA)
- mab-9 (T-box protein 12)
- mec-12 (Detyrosinated tubulin alpha-3 chain)
- mod-1 (Serotonin-gated chloride channel mod-1)
- nanp-1 (Phosphoglycolate phosphatase)
- npr-1 (Neuropeptide receptor npr-1)
- nssp-84 (neuronal small secreted protein)
- ntc-1 (Nematocin)
- oig-1 (Immunoglobulin domain-containing protein oig-1)
- riok-1 (Serine/threonine-protein kinase RIO1)
- rpy-1 (43 kDa receptor-associated protein of the synapse homolog)
- rskd-1 (PX domain-containing protein)
- ser-2 (G-protein coupled receptors family 1 profile domain-containing protein;Tyramine receptor Ser-2)
- snf-11 (Transporter)
- sng-1 (Synaptogyrin homolog 1)
- syg-1 (Ig-like domain-containing protein;Synaptogenesis protein syg-1)
- tiam-1 (DH domain-containing protein)
- unc-14 (RUN domain-containing protein)
- unc-25 (Glutamate decarboxylase;Glutamate decarboxylase 1)
- unc-3 (Transcription factor unc-3)
- unc-30 (Homeobox domain-containing protein;Homeobox protein unc-30)
- unc-32 (V-type proton ATPase 116 kDa subunit a 1)
- unc-40 (Netrin receptor unc-40)
- unc-41 (Putative stoned B-like protein)
- unc-42 (Homeobox protein unc-42)
- unc-46 (Lysosome-associated membrane glycoprotein 5)
- unc-47 (Vesicular GABA transporter)
- unc-5 (Netrin receptor unc-5)
- unc-51 (Serine/threonine-protein kinase unc-51)
- unc-55 (Nuclear hormone receptor unc-55)
- unc-63 (Acetylcholine receptor subunit alpha-type unc-63)
- unc-7 (Innexin;Innexin unc-7)
- unc-8 (Degenerin unc-8)
- unc-9 (Innexin;Innexin unc-9)
